Organism: Homo sapiens
Source: Harmonizome dataset COMPARTMENTS Text-mining Protein Localization Evidence Scores
Set type: cellular component
Association: protein-cellular component associations from automated text-mining of biomedical literature
Measurement: association by text-mining

Genes (1651):
DNAH8, TP53, CASP3, INS, FOS, AKT1, BAX, ESR1, JUN, CD4, TNF, SOD2, ALB, H3-3B, H3-3A, H3-7, PPARG, CAT, ACP3, CALM2, CALM1, CALM3, DECR1, PCNA, POMC,
PARP1, AR, NFKBIA, CDH1, CD34, PPARA, MGAM, CCND1, HSPA4, ALPP, ALPL, ALPG, TPM1, PGR, GFAP, TH, SRC, BCL2L1, FN1, NR3C1, GUSB, STAT3, SYP, ANXA5, ENO2,
CASP9, IL1B, NPY, TGFB1, CTSD, ERBB2, PTGS2, GLB1, CASP8, MAPT, IL6, CREB1, EGFR, MAP2, MTOR, DNTT, HDAC9, NGF, CTSB, HRAS, ATM, SST, IGF1, H2AC18, H2AC19,
H2AC20, CSN1S1, CDKN2A, CDC42, LEP, TF, RAC1, RAC3, TAC1, CTSS, NES, CDKN1A, HMOX1, GSTA4, GSTA1, GSTA2, ICAM1, VCL, GSTA3, MAPK8, NPS, GPX1, CRH, GNRH1, REL,
LYZ, H2AX, GPX4, TLR4, PLN, BRCA1, GAPDH, RELA, RYR1, TUBA1A, BIRC5, STAT1, EIF2AK3, MAP4, CALCA, CD68, AIFM1, HNF4A, ACTG1, GCG, GPX5, H4C13, H4C16, H4C3, H4C2,
H4C1, H4C6, H4C5, H4C4, H4C12, H4C11, H4C9, H4C8, H4C15, H4C14, CALR, VDR, CHAT, HLA-B, NOTCH1, BECN1, TXN, HSP90AA1, MDM2, TNNT2, FTH1, DNM2, CDK1, FTL, RNASEH2A,
KRAS, TOP1, BDNF, CDK2, MYLK, ACTB, CHGA, HMGB1, PRKN, ACHE, DDIT3, AHR, XPO1, FGF2, HIF1A, MMP9, XBP1, TFRC, TTN, ANK1, MYOD1, CS, PTEN, BCL2, MPO,
MBP, ESR2, LAMP1, MYH6, GOT2, PRL, ATP4A, ATP12A, SIRT1, SMAD2, CANX, DES, CCL2, F8, NR1H4, MB, CCNB1, NFAT5, PTH, CD44, TSPO, KRT7, EZR, GSN, CALD1,
PLA2G1B, VEGFA, HDAC1, ATP11A, RAD51, MDH1, CD79A, HK1, DMD, VIM, IL2, CALB1, MDH2, NFE2L2, MYOG, ERN1, CCK, IFNA1, NR1I2, RHO, TYR, CXCL8, NOS3, CALB2, FASLG,
RBFOX3, JAK2, TG, GBA1, PTPA, MYC, PVALB, SMARCA4, EGR1, CDH2, CTSL, HBA2, LMNA, TNFSF10, NCAM1, RB1, NR1I3, ATF6, LGALS4, DNMT3B, HBA1, CYP1A1, GLUL, RARS1, FOXO1,
CYP2B6, MMP2, NSF, CDK4, DIABLO, XIAP, DBH, KRT8, ATF4, HNF1A, MAPK3, NPPA, SMAD3, PKM, EEF1A1, ATG5, AURKB, HSPD1, MSN, INSR, VCAM1, PXN, CASQ2, NT5E, UCP2,
PLK1, SMAD4, P4HB, CREBBP, HSP90B1, SRY, TERT, CASQ1, KLK3, SMUG1, TRH, CHEK1, GJA1, AFP, ATP2A2, TJP1, UCP1, PRKDC, VWF, FGF1, ACE, TAT, DNMT1, EIF2S1, TNNI3,
RPS6KB1, FOXM1, GSK3B, BCL2L11, TFAM, CSF2, GOT1, NANOG, MKI67, CARD17P, EPB41, SREBF1, NRAS, GAL, NR5A1, SP1, PKLR, CTNNB1, TLR2, CTCF, PLEK, TNFRSF11B, APOE, GAD2, HNRNPC,
GSR, RDX, IRF3, NTS, CAV1, ZHX2, LTF, M6PR, B3GAT1, TLR9, SMARCA2, NEFH, SRF, PFN1, KEAP1, ELANE, CFTR, MAPK14, MYO5A, HSPA8, HTT, DCTN1, IDH2, KRT5, SHH,
NUCLEOLIN, REN, PDYN, BRCA2, CCR5, G6PD, KRT20, WT1, BCS1L, DHFR, AVP, RYR2, MACROH2A1, PFN2, ABCB1, NPM1, MLH1, ITGAM, PPARD, MRE11, MYD88, SYN1, LAMP2, NOS2, HNRNPDL,
FASN, H2AB2, KRT14, KRT18, GAA, H2AB1, AGRP, H2AC8, H2AC4, H2AZ2, CDKN1B, MACROH2A2, PORCN, EZH2, SOX2, EEF2, EEA1, MYB, GATA4, PFN4, H2AC11, NFIX, CAST, THY1, H2AC12,
H2AJ, H2AC17, H2AC14, H2AC7, PPIG, UCP3, PYGM, GHRL, NFIC, IVL, CYB5A, PYGL, PRNP, IGF2, PYGB, DNASE1, STAR, GAST, MSH2, NFATC1, H2BC1, MATK, CDC20, ERVW-1, RXRA,
G6PC1, H2BC7, H2BC4, H2BC26, H2BC18, H2BC9, H2BC5, NF1, LDLR, F2, RPS6, NEFM, HCRT, TLR3, KNG1, APP, MSH6, ATG7, HSF1, CD63, PRF1, MECP2, TNFRSF1A, FMN1, STIM1,
SPTB, ACO2, IRS1, PDGFB, LEPR, KAT2B, NPC1, CBS, DDX19B, APAF1, YY1, HSPA5, IGF2R, PML, NKX2-1, PTPN11, MCM7, SLC18A2, PENK, RAD50, GRP, MLANA, CASR, ITGA2, IRF1,
CTTN, DCX, CYP2E1, CDK9, ODC1, ANXA2, POLI, NCOA1, RELB, FURIN, RARA, CD86, FSCN1, CRYAB, EIF4E, CDK5, HDAC2, LAP3, SYT1, FBP1, TBP, ARF1, FBLL1, RUNX2, MAP1B,
IL1A, NGFR, SELE, SQSTM1, RAC2, NFIA, MNX1, SCARB1, PGK1, HBE1, HLA-C, CDX2, BUB1B, CA2, TLR7, PAX2, ADCY2, WAS, CD40, EDN1, FDX1, FLG, VIP, GCK, GHRH,
MAOB, ATR, PFKM, BGLAP, GLA, CARTPT, PROM1, SLC2A1, GDNF, MAP1LC3B, MAOA, OGDH, HSD3B1, EEF1A1P6, HDAC3, NFIB, PAX6, SPP1, LGALS3, PTMS, SRSF2, BIRC3, SEPTIN5, POLG, HLA-A,
CD36, CTSC, DNM1L, SCARB2, ETS1, GLI1, RAB1B, MCM2, ACR, THRA, ABCG2, RET, XRCC6, COX5A, SMPD1, ENDOG, HEXA, ARSA, FLNA, NR0B2, CYP3A4, VASP, POR, SAR1A, SIRT3,
NCOR1, ARF3, CTSK, S100B, FUT4, DICER1, RIGI, IL10, PPIF, MARCHF7, STAT6, FOXP2, FXN, OGT, FANCD2, CXCL12, PSEN1, GOLPH3, KRT19, CXCL10, VCP, BCHE, RAP2B, KLF4, ITPR1,
CBL, IKBKB, MFN2, OPRM1, ARF6, PPP1R12A, HDAC6, RAD52, RAB3A, PPY, RBPJ, LEF1, BCR, MARS1, ABCA1, SELP, BAG1, RNASE1, PTPN12, MIB1, DAXX, EMD, KIF11, EDA, GRB2,
GRIA1, SRSF1, GGT1, OCLN, NUMA1, CASP2, YBX1, EWSR1, BCL6, HNRNPA1, AGXT, PNMT, JUND, SREBF2, NR0B1, GLS2, UGT1A1, CDC6, MET, MYEF2, CAMK2G, LCK, APOBEC3G, UCN, PTPRD,
NFKBIB, GLS, IL4, RAG1, GRIN2B, CRAT, CASP7, PAK1, FADD, DNAH9, PRDX5, ATF3, CDH5, PRC1, EIF4EBP1, KITLG, PTCH1, PPARGC1A, CENPB, RAB27A, AQP2, CRYZ, KAT5, UBE2H, PLAU,
BIRC2, BMI1, FOXP3, PTPN3, SOCS3, DNMT3A, ANXA1, WRN, ELAVL1, FYN, ITPR3, CDC25C, NEB, SIRT2, SOX9, DSP, GZMB, ALK, KLF10, OTC, TSG101, MITF, PTPRC, NR3C2, SLC17A6,
WNT3A, CTSA, ORAI1, CNTLN, F3, MYL12A, BMP4, ABCC3, RAB1A, HNF1B, APOB, FUS, NF2, ABCC2, SLC17A7, ILK, STX1A, AIF1, ZEB1, BANF1, MUC5B, BMP2, MECOM, FOSB, IDUA,
PLG, CNR1, PTHLH, CYP7A1, IGF1R, CCNT1, MYF5, TRAF6, ATP2A1, TOP3A, B2M, SMAD7, SNRNP70, NTF3, SLC8A1, SDF4, MYBPC3, HTR1A, CCL3, ARSH, TERF1, MBTPS1, CD38, PHB1, APOA1,
SYK, MMUT, SFTPB, IFNB1, SP100, HMGB2, KDM1A, AKR1B1, GAP43, SNAP23, BNIP3, NPHS1, IDH1, PKD1, TAP1, ESRRA, EIF4G1, STAT5A, SCG2, SCP2, NR5A2, GCLC, CYP1A2, ACOX1, SERPINB1,
CD19, IL3, GADD45A, VAPA, ADA, AXIN1, HMGCR, NFE2, NDUFA1, UNG, VDAC1, SKP1, VAMP2, MYO6, ATIC, GTF2B, TXNRD2, HMGA2, NQO1, MUC1, TAGLN, PI3, AGO2, STAT2, BUB1,
CHGB, TTR, FGFR1, CD99, TGOLN2, LGALS1, HPRT1, CDSN, PRTN3, SCD, SUV39H1, CRP, CCN2, GYPE, ESPL1, DAG1, LPL, LPA, IRF7, VAV1, MMP1, ATP5PO, CD80, MYL2, CACNA1S,
STAT5B, APC, MYH9, PGRMC1, CNTF, NPR1, FLT1, OGG1, MARCKS, FOSL1, ACTA1, GATA3, ANPEP, TNS1, LMNB1, SKP2, PROS1, CD5, SMARCB1, CLOCK, ITGA2B, CA4, COPS5, TARDBP, MYH7,
CAPN2, DNAJB1, DAO, MYH11, TPI1, DYNC1H1, COX4I1, RPS16, NPC2, CEBPB, KRT1, GALC, CSNK2A1, CD40LG, HK2, JUP, ULK1, HEXB, SPTA1, PC, LMAN1, CBX5, AQP4, PABPN1, MRC1,
SLC18A3, AGER, AMELY, RNASE3, CENPC, PKN1, RPS19, HDAC4, ABCB11, STK11, DNAH5, MT-ATP8, S100A4, RUNX1, HMGA1, BACE1, PIK3C3, BBOX1, LOX, NCOA2, TNC, JAK1, FKBP1A, SLC25A17, AMPH,
PKD2, GAD1, ADCYAP1, TAPBP, LORICRIN, HTRA2, THRB, MX1, CORT, PPT1, CEBPD, SLC25A16, CENPE, BRD4, RAG2, SERPINE1, PIWIL1, CCND3, CTSG, PTBP1, SMN2, AGT, PTER, VPS4A, PCNT,
MAPK9, RAN, ATG12, XPA, AMELX, NME2, CLIP1, SEBOX, TYRO3, NDUFAB1, PPIA, CTRL, RAB8A, FGFR2, INCENP, CASP6, ZKSCAN7, GATA2, SERPINA4, CYP1B1, LIG4, GSTP1, BCL10, XPC, RHOB,
PSIP1, TIA1, ABCC4, ATP7A, TPH1, SFTPC, RFC2, PLAT, MYBPC1, COIL, FOXO3, LIG1, RAD21, TIMP1, CRHR1, AGA, AICDA, SMO, NEUROD1, PTTG1, DROSHA, VAMP3, UGT1A9, CDK6, TRPV1,
TYMS, CHRNA4, PDLIM7, PCK2, MAPK1, MSTN, HGS, ERCC1, PRKD1, FSCN2, NR4A1, IQGAP1, LRP2, S100A9, GUCY2C, ALOX5, LIG3, MYCN, RPL11, MEF2C, ACTN4, PCK1, FOXA2, CSN2, LATS1,
CLEC10A, DPP4, PPA1, PDGFRA, GRIN2A, SNRPA, KDR, E2F4, DNAH14, DNAH12, PTGS1, PAFAH1B1, SAG, PTPN1, STX4, UGT1A10, UGT1A4, CMA1, INA, MYOCD, UGT1A7, PSAP, TCF3, TRDN, UGT1A5,
LPO, CP, NR2F2, FEN1, TICAM2, GPI, IL2RA, QDPR, FBXO32, PER2, IDS, MEA1, SUMO2, MMP3, FOXA1, UGT1A8, SEC61A1, PMEL, MAF, IAPP, ROCK1, CABIN1, RFC1, C5AR1, EPS15,
FSCN3, USF1, NOX4, MCF2, PIK3C2A, IMMT, NR1H3, FANCA, CTSH, HDAC5, GNPAT, MMP7, SLC35A2, LALBA, PARG, CXCL1, RPS3, CDT1, CPE, MDC1, CAMK2B, LDHA, CDC14A, MEN1, ANXA7,
ZYX, KRT86, NDUFB11, DKK1, NR4A2, THBD, CCND2, XRCC1, LYN, TGM1, SIRT6, NRF1, PRM1, CST3, ACKR1, PSMC6, MCM8, ATP6V0A1, PYY, RIPK1, PABPC1, LBR, TFE3, GPR162, ASXL1,
CLN3, DNM1, KRT10, ATXN3, PPP1CA, MGAT4C, LRRK2, UBE2S, FMR1, GMNN, DYNLL1, CR1, MAVS, POU5F1, PAX7, RARB, HSPA9, OPA1, HNRNPK, PAX8, KDELR1, SMC3, GPER1, DYRK1A, ISL1,
MFN1, COA8, RACK1, GSTM2, PTGER4, SLC1A2, FES, AXIN2, NEDD4, SLC17A5, UBTF, UGT1A3, MC4R, TRIM21, TACR1, VHL, RFC5, MYO7A, HDC, SUMO3, AMD1, CXCR4, ENGASE, HSPA1A, MMP10,
WNT1, TFAP2A, SP6, GJB2, GFER, NEFL, ACP2, LDB3, GH1, SELENOS, PLK4, TOMM20, RFC4, RFC3, MUC2, FECH, HBG2, PDPN, DRD2, PLIN2, PLCG1, OLIG2, ENO1, ABL1, CSF1R,
CRABP2, PAX5, MC1R, CASP4, HMGB3, CENPS, TNFSF13B, ABCC1, RPL5, RPS6KA5, NHERF1, OXTR, SIRT5, SERPINE2, ADRB2, IGHV3-30, SETD1A, YME1L1, U2AF2, RPS14, PAX3, ARRB1, TYRP1, ATRX, BCL3,
CDK7, SARS1, HLA-DMA, TYMP, ERBB4, PF4, DDB1, AURKA, SLC2A2, CTNND1, TGM2, CAMP, CD9, LAMA3, IRS2, SIRT4, ID1, DDC, ATP2C1, ERCC2, DLL1, AMACR, CCL5, SLK, ZNF135,
HYOU1, KRT81, ARHGAP1, CDKN1C, PRMT1, TOPBP1, MLXIPL, NUP153, MGAT5, OTX2, CKM, ZBTB16, CLU, TNFRSF1B, TWNK, LIMK1, UTRN, AKT2, RAB11A, CDC45, ESRRG, SERPINB6, TAF8, ERBB3, UBE2K,
CLEC3A, NFYA, RALA, CRYGS, SPARC, RPL32, GP2, CDC25A, CUL1, JAG2, TGFB2, SERPINA1, HVCN1, PLS1, CYLD, STXBP1, BAG2, SLC4A1, ARNT, CREM, PAPSS1, MCOLN1, SATB1, DCT, BTK,
TWIST1, ITGB3, WNT5A, SLC6A4, RAB5A, ATP2A3, RASSF1, CAV3, PRKAR1A, CLEC2B, DMPK, KIF3A, FOXO4, SYVN1, NDUFA5, HEXD, IARS1, PPP1R15A, AP2M1, NXF1, PPP2CA, STMN1, ACAA1, CA9, ARHGDIA,
HAO2, CD81, EP300, PLA2G4A, CRYAA, CDC7, RPS6KA1, UGT1A6, GLI2, F2R, GSTM1, TGFBR2, CSH2, THRSP, HAO1, ETV4, SCGB1A1, TYK2, FLNC, SPG7, MTA1, SIRT7, KISS1, TRAF3, BDP1,
RAD18, PNPT1, TOMM40, ZP3, JAG1, GHR, PRDX6, ERCC4, CD69, SMN1, FBXO17, MAP2K1, IRAK1, KIT, CFL1, TPP1, ID2, IKBKG, AGTR1, NRL, RANBP2, ABCD1, CYTH1, NUP98, ANG,
AP1M2, USF2, CD24, DNAJC5, KRT16, HNRNPA2B1, MARK2, NOG, MAG, CRK, HBB, PPBP, SERPINH1, NFKB1, MAP3K5, FKBP4, YAP1, HSD17B4, TPX2, FABP4, CPT1A, APPL1, DBI, OAT, ARHGEF1,
ROCK1P1, LCN2, FGF7, KHDRBS1, LCT, NAGLU, SHMT1, MMP13, GATA6, S100A6, MUS81, STX6, MYO1A, ANXA4, HLA-DRB1, PEX14, NEXN, PRDX1, SLC1A3, BUB3, CRX, GLI3, NUTF2, PIN1, KMT2A,
TLR5, ACTA2, PSEN2, NFATC3, NRIP1, MALT1, RAF1, PPP4C, ARRB2, PLK2, SV2A, PMS2, WEE1, ANXA6, MMP14, PCLAF, TSC2, GNE, TRPC1, HSD11B2, ARSB, RING1, DCTN2, SGK1, HPGDS,
KPNA2, CLDN7, MED1, SLC11A2, MIF, HNMT, SLC6A7, GABARAP, CSNK2B, GJB6, MFGE8, RBP3, RTN4, TGFBR1, HPR, TPM3, SUZ12, EXO1, MBNL1, RPS2, NOTCH2, NAPA, ZEB2, SRI, CCNA2,
CSH1, LDHB, KRT17, CPB1, RCC1, NOTCH4, TPM2, ATG16L1, GYPC, SDHB, GRM1, CDA, SPAST, MEF2A, ISG20, MCM3, TBK1, NONO, PYCR1, ACAN, STK38, LIPE, CGB8, NOTCH2NLA, GAN,
NEK2, ADSL, DDX47, CASK, GHSR, CGB3, PDIA3, ATF2, PHB2, ADM, CD7, TBX1, CHD1, POU5F1B, GRN, SYNPO, APBB1, HSPB1, TRAC, TFEB, IFI30, CSTB, ZFY, RASA1, CENPF,
CARM1, SPO11, RANBP1, PPP1CC, CBX3, ASPH, HADH, MGP, SERPINA6, IL17A, BMP7, MYBPC2, CLDN1, CSK, PRMT5, THBS1, NPTX2, TRIM37, TOP2B, REST, LARS1, SUMO1, TLR8, MTR, SI,
UBE3A, PDGFRB, SLBP, PRLR, CYP11B2, APRT, EMP2, ASCL1, NPPB, RAD9A, BBC3, CGB5, CGB7, MTTP, NME4, IRF6, HOXA9, CYP27B1, MYO1C, KIF5B, ATXN1, RPL22, MIR21, USH2A, PPP3CA,
RAE1, UBB, RFX1, TAL1, PIK3CA, AMFR, COL1A2, NR2C2, ELAVL3, PPP1R14A, ME3, CIB1, AIRE, ROCK2, GGT2P, SLC5A5, FBXW7, TIMELESS, RPS27A, NDC1, NNT, DPAGT1, CDC25B, NIPBL, PTGDS,
BSN, TXN2, RBP1, RICTOR, CCL13, EDNRB, ETS2, FLT3, PGF, GNA11, CYP26A1, PLP1, NFYB, RELN, EDNRA, NR4A3, EHHADH, TMOD4, MTM1, YWHAQ, MYF6, ERAP1, RNASEL, FGF8, HAND2,
NLRP3, VAMP8, ITGB1, MYO1E, MYOM2, MYLK3, CTNS, ILF3, HNRNPU, ALLC, CIITA, TIMM23, SMARCA5, IFNG, PNMA2, RPS12, ACTG2, SNRPN, GTF3C1, POT1, SETD2, DBN1, SIN3A, LMNB2, DVL1,
CXCR2, ISG15, ADSS2, ERCC5, MYH2, CENPV, ESRRB, IGFBP3, TKT, STAU1, EPOR, KIF1A, AREG, F9, NME3, THPO, TIMP2, AQP1, KISS1R, PPP3CB, FGF4, HBEGF, BST2, RPE65, FANCC,
TMSB4X

Gene set: organelle
Organized structure of distinctive morphology and function. Includes the nucleus, mitochondria, plastids, vacuoles, vesicles, ribosomes and the cytoskeleton, and prokaryotic structures such as anammoxosomes and pirellulosomes. Excludes the plasma membrane. (Gene Ontology, GO_0043226)
